Relations of Homo sapiens PSMF1 in MSigDB transcription factor motif sets, through Pathway Commons

PSMF1 has its expression controlled by AR; ESR1; HNF4A; LEF1; NF1; NR2F2; PITX2; RFX1; TCF3.